Organism: Homo sapiens
Source: GenCC gene-disease validity submissions

Genes (2):
- CFHR1 (complement factor H related 1): limited (unknown, Labcorp Genetics (formerly Invitae)) PMID:23830046
- HMCN1 (hemicentin 1): limited (autosomal dominant, Ambry Genetics); limited (unknown, Labcorp Genetics (formerly Invitae)) PMID:14570714 PMID:17216616; limited (autosomal dominant, Laboratory for Molecular Medicine); limited (autosomal dominant, PanelApp Australia) PMID:14570714 PMID:16020313

Disease: age related macular degeneration 1
Identifier: MONDO:0011285
